olfactory bulb
Homo sapiens, TISSUES (Jensen lab), knowledge channel; confidence from 1 to 5

A bulbous anterior projection of the olfactory lobe that is the place of termination of the olfactory nerves and is especially well developed in lower vertebrates (as fishes).

Identifier: BTO:0000961
Parent terms: part of limbic system; part of olfactory lobe
Aspect: BrendaTissueOBO

Genes annotated directly (1):
- UGT2A1 (UDP glucuronosyltransferase family 2 member A1 complex locus): confidence 4, UniProtKB-RC
